Organism: Mus musculus
Source: TransmiR v3, ChIP-seq

Level 1: binding at a predicted promoter (74):
- mmu-mir-7220
- mmu-mir-599
- mmu-mir-1249
- mmu-mir-6928
- mmu-mir-92b
- mmu-mir-185
- mmu-mir-219c
- mmu-mir-6936
- mmu-mir-34c
- mmu-mir-7226
- mmu-mir-6896
- mmu-mir-7024
- mmu-mir-7059
- mmu-mir-6391
- mmu-mir-6924
- mmu-mir-142b
- mmu-mir-5135
- mmu-mir-24-2
- mmu-mir-6546
- mmu-mir-7069
- mmu-mir-1942
- mmu-mir-1893
- mmu-mir-7212
- mmu-mir-7001
- mmu-mir-3971
- mmu-mir-8095
- mmu-mir-12181
- mmu-mir-7081
- mmu-mir-1962
- mmu-mir-128-2
- mmu-mir-5615-1
- mmu-mir-3073a
- mmu-mir-23a
- mmu-mir-8119
- mmu-mir-7681
- mmu-mir-7077
- mmu-mir-874
- mmu-mir-7671
- mmu-mir-671
- mmu-mir-6360
- mmu-mir-6982
- mmu-mir-6963
- mmu-mir-6347
- mmu-mir-5125
- mmu-mir-129b
- mmu-mir-7005
- mmu-mir-6961
- mmu-mir-6974
- mmu-mir-6927
- mmu-mir-7078
- mmu-mir-27a
- mmu-mir-155
- mmu-mir-7094-1
- mmu-mir-2861
- mmu-mir-7080
- mmu-mir-7653
- mmu-mir-7659
- mmu-mir-760
- mmu-mir-3473e
- mmu-mir-7223
- mmu-mir-12196
- mmu-mir-6236
- mmu-mir-7038
- mmu-mir-101c
- mmu-mir-7086
- mmu-mir-34b
- mmu-mir-7084
- mmu-mir-3960
- mmu-mir-7021
- mmu-mir-1970c
- mmu-mir-7023
- mmu-mir-6996
- mmu-mir-875
- mmu-mir-5130

Level 2: binding at a promoter supported by high-throughput data (16):
- mmu-mir-22
- mmu-mir-1930
- mmu-mir-5131
- mmu-mir-761
- mmu-mir-7058
- mmu-mir-207
- mmu-mir-6541
- mmu-mir-6952
- mmu-mir-6905
- mmu-mir-8098
- mmu-mir-1b
- mmu-mir-6903
- mmu-mir-6979
- mmu-mir-5619
- mmu-mir-21a
- mmu-mir-1956

Transcription factor: Bach2 (BTB and CNC homology, basic leucine zipper transcription factor 2)
